Transcription factor: BUB3 (BUB3 mitotic checkpoint protein)
Species: Homo sapiens
Database: TransmiR v3, ChIP-seq

Level 1: binding at a predicted promoter (1):
- hsa-mir-12136

Level 2: binding at a promoter supported by high-throughput data (1):
hsa-mir-4485
